Eosinophilic esophagitis
Homo sapiens, Enrichr library Rare Diseases GeneRIF ARCHS4 Predictions

Set type: genes associated with a disease
Resource: https://www.ncbi.nlm.nih.gov/gene/about-generif

Genes (200):
ACSL1, ADA2, ADAM8, ADCY7, ADGRE2, ADGRE5, ALOX5, AMPD3, ANXA11, AOAH, AP5B1, APOBR, APOL6, ARAP1, ARHGAP27, ARHGAP30, ARHGAP31, ARRB2, BCL3, C3AR1, C5AR1, CASP4, CASP5, CCR1, CCR5,
CD4, CD40, CD53, CD68, CD86, CEBPB, CHST11, CSF1R, CSF2RB, CTSH, CTSS, CTSZ, CYBA, CYBB, CYTH1, CYTH4, DHX58, DOCK2, DTX3L, EFHD2, EHBP1L1, EHD1, ELF4, ELL, EMILIN2,
EPSTI1, FCER1G, FCGR2C, FCGRT, FGD2, FGL2, FGR, FMNL1, FOSL2, FURIN, GAK, GBP2, GMIP, GNAI2, GPSM3, GRN, HCAR2, HCK, HCLS1, HELZ2, HLA-A, HLA-B, HLA-DMB, HLA-DPA1, HLA-DPB1,
HLA-DRB1, HLA-E, ICAM1, IFI30, IFNGR2, IL10RA, IL13RA1, IL17RA, IL4R, IRF1, IRF5, IRF9, ITGAM, ITGAX, KCNQ1, LAP3, LAPTM5, LCP1, LCP2, LGALS9, LILRB1, LILRB2, LILRB3, LILRB4, LITAF,
LRP10, LSP1, LYN, MAN2B1, MAPKAPK2, MBD2, MCL1, MGAT1, MOB3C, MPEG1, MVP, MX2, MYD88, MYO1F, MYO1G, MYO9B, N4BP1, NADK, NBEAL2, NCF1, NCF2, NCKAP1L, NFKB1, NFKB2, NINJ1,
NLRC5, NOD2, NPL, OAS1, OAS2, OGFR, OSCAR, PARP10, PARP12, PARP14, PIK3AP1, PIK3R5, PILRA, PLAUR, PLBD1, PLCB2, PLEKHO2, PML, PPM1M, PPP1R18, PRKCD, PTAFR, PTPN6, PTPRE, RASSF5,
RELB, RHOG, RIN3, RNF19B, RPS6KA1, SAMHD1, SBNO2, SECTM1, SH3BP1, SIGLEC1, SIGLEC9, SIRPA, SLC15A3, SLC43A2, SMAP2, SPI1, SQOR, STAT6, STX11, STXBP2, SUSD6, TAP1, TBC1D2B, TCIRG1, TEP1,
THEMIS2, TICAM1, TLN1, TLR2, TLR4, TLR8, TMBIM1, TMEM127, TNFAIP2, TNFRSF14, TNFRSF1A, TNFRSF1B, TNIP1, TOM1, TRAF1, TRIM25, TYK2, TYMP, UNC93B1, VASP, VSIR, WAS, WIPF1, ZC3H12A, ZNFX1
